Organism: Rattus norvegicus
Source: Rat Genome Database disease ontology annotations
Evidence codes: ISO sequence orthology

Genes annotated directly (1):
- Naga (alpha-N-acetylgalactosaminidase): ISO from ClinVar PMID:11251574

Disease: Schindler disease type 3
A Schindler disease characterized by mild to moderate neurologic manifestations with onset after infancy but earlier than in Schindler disease type 3 that has material basis in homozygous or compound heterozygous mutation in the NAGA gene on chromosome 22q13.2.
Identifier: DOID:0112320
Synonyms: alpha-N-acetylgalactosaminidase deficiency type 3; Alpha-N-Acetylgalactosaminidase Deficiency, Type III; NAGA deficiency type 3; NAGA DEFICIENCY, TYPE III; SCHINDLER DISEASE, TYPE III
Parent terms: is a Schindler disease
